Delayed CNS myelination
Homo sapiens, Human Phenotype Ontology gene annotations

Delayed myelination in the central nervous system.

Identifier: HP:0002188
Synonyms: Delay in central nervous system myelination
Parent terms: is a Abnormal CNS myelination; is a Delayed myelination

Genes with this phenotype in their diseases (233):
- AARS1: trichothiodystrophy 8, nonphotosensitive (OMIM:619691, 1/2)
- ACTL6B: developmental and epileptic encephalopathy, 76 (OMIM:618468, 1/12)
- ACY1: aminoacylase 1 deficiency (OMIM:609924)
- ADARB1: neurodevelopmental disorder with hypotonia, microcephaly, and seizures (OMIM:618862, 2/4)
- ADAT3: intellectual disability-strabismus syndrome (OMIM:615286, 1/15)
- AFG2A: microcephaly-intellectual disability-sensorineural hearing loss-epilepsy-abnormal muscle tone syndrome (OMIM:616577, 2/12)
- AHDC1: AHDC1-related intellectual disability - obstructive sleep apnea - mild dysmorphism syndrome (OMIM:615829, 7/10)
- AIFM1: spondyloepimetaphyseal dysplasia, Bieganski type (OMIM:300232, 6/6)
- ALDH3A2: Sjögren-Larsson syndrome (ORPHA:816, frequent)
- ALDH5A1: succinic semialdehyde dehydrogenase deficiency (OMIM:271980, 2/37)
- ALDH6A1 (aldehyde dehydrogenase 6 family member A1): methylmalonate semialdehyde dehydrogenase deficiency (OMIM:614105, 1/1)
- ALDH7A1: Pyridoxine-dependent-developmental and epileptic encephalopathy (ORPHA:3006, occasional)
- ALG13: developmental and epileptic encephalopathy, 36 (OMIM:300884, 1/1)
- ALG14: (OMIM:619031, 2/2); myopathy, epilepsy, and progressive cerebral atrophy (OMIM:619036, 4/5)
- ALG2: congenital disorder of glycosylation, type Ii (OMIM:607906, 1/1)
- ALG9: ALG9-congenital disorder of glycosylation (OMIM:608776, 4/4)
- AP3D1: Hermansky-Pudlak syndrome 10 (OMIM:617050, 1/1)
- ARF1: periventricular nodular heterotopia 8 (OMIM:618185, 1/2)
- ARID1B: Coffin-Siris syndrome 1 (OMIM:135900, 1/9)
- ARNT2: Webb-Dattani syndrome (OMIM:615926, 6/6)
- ARX: developmental and epileptic encephalopathy, 1 (OMIM:308350, 1/1)
- ASH1L: intellectual developmental disorder, autosomal dominant 52 (OMIM:617796, 1/1)
- ATP1A3: developmental and epileptic encephalopathy 99 (OMIM:619606, 1/16)
- ATP6AP2 (ATPase H+ transporting accessory protein 2): intellectual developmental disorder, X-linked, syndromic, Hedera type (OMIM:300423, 1/1)
- ATP9A (ATPase phospholipid transporting 9A): neurodevelopmental disorder with poor growth and behavioral abnormalities (OMIM:620242, 1/2)
- ATXN7L3: Harel-Tora neurodevelopmental syndrome (OMIM:621377, 1/8)
- BAIAP2: developmental and epileptic encephalopathy 120 (OMIM:621468, 1/1)
- BCS1L: mitochondrial complex III deficiency nuclear type 1 (OMIM:124000, 1/2)
- BMP4: microphthalmia with brain and digit anomalies (OMIM:607932)
- BRAT1: neonatal-onset encephalopathy with rigidity and seizures (OMIM:614498, 1/2)
- C18orf32: glycosylphosphatidylinositol biosynthesis defect 25 (OMIM:619985, 1/1)
- CACNA1I: neurodevelopmental disorder with speech impairment and with or without seizures (OMIM:620114, 1/4)
- CARS1: microcephaly, developmental delay, and brittle hair syndrome (OMIM:618891, 1/4)
- CCT3: neurodevelopmental disorder with speech or visual impairment and brain hypomyelination (OMIM:621034, 1/1)
- CDC40: pontocerebellar hypoplasia, type 15 (OMIM:619302, 2/8)
- CDK19: developmental and epileptic encephalopathy, 87 (OMIM:618916, 1/3)
- CHAMP1: neurodevelopmental disorder with hypotonia, impaired language, and dysmorphic features (OMIM:616579, 1/5)
- CILK1: Cranioectodermal dysplasia 6 (OMIM:621337, 1/5)
- CLCN3: neurodevelopmental disorder with hypotonia and brain abnormalities (OMIM:619512, 1/9); neurodevelopmental disorder with seizures and brain abnormalities (OMIM:619517, 2/2)
- CLCN7: hypopigmentation, organomegaly, and delayed myelination and development (OMIM:618541, 2/2)
- CLPB: 3-methylglutaconic aciduria type 7a (OMIM:619835, 1/6)
- CLTC: intellectual developmental disorder, autosomal dominant 56 (OMIM:617854, 2/12)
- CLTCL1: Congenital insensitivity to pain with severe intellectual disability (ORPHA:453510, frequent)
- CNOT3: intellectual developmental disorder with speech delay, autism, and dysmorphic facies (OMIM:618672, 1/12)
- COG3: congenital disorder of glycosylation, type IIbb (OMIM:620546, 2/2)
- COPB2: osteoporosis, childhood- or juvenile-onset, with developmental delay (OMIM:619884, 2/6); microcephaly 19, primary, autosomal recessive (OMIM:617800, 2/2)
- CTNNB1: Intellectual disability-eye abnormalities-microcephaly-peripheral spasticity syndrome (ORPHA:404473, occasional)
- CUL3: neurodevelopmental disorder with or without autism or seizures (OMIM:619239, 1/3)
- D2HGDH: D-2-hydroxyglutaric aciduria 1 (OMIM:600721)
- DDX6: intellectual developmental disorder with impaired language and dysmorphic facies (OMIM:618653, 1/4)
- DHX30: neurodevelopmental disorder with severe motor impairment and absent language (OMIM:617804, 6/12)
- DHX37 (DEAH-box helicase 37): neurodevelopmental disorder with brain anomalies and with or without vertebral or cardiac anomalies (OMIM:618731, 1/5)
- DNM1L: encephalopathy, lethal, due to defective mitochondrial peroxisomal fission 1 (OMIM:614388, 1/1)
- DOHH: neurodevelopmental disorder with microcephaly, cerebral atrophy, and visual impairment (OMIM:620066, 2/5)
- EARS2 (glutamyl-tRNA synthetase 2, mitochondrial): leukoencephalopathy-thalamus and brainstem anomalies-high lactate syndrome (OMIM:614924, 7/8)
- EIF2AK2: leukoencephalopathy, developmental delay, and episodic neurologic regression syndrome (OMIM:618877, 2/2)
- ELFN1: Dursun-Ozgul neurodevelopmental syndrome (OMIM:621344, 1/1)
- ELOVL4: ichthyosis, spastic quadriplegia, and impaired intellectual development (OMIM:614457, 1/2)
- EXOC8 (exocyst complex component 8): neurodevelopmental disorder with microcephaly, seizures, and brain atrophy (OMIM:619076, 1/3)
- EXOSC1 (exosome component 1): pontocerebellar hypoplasia, type 1F (OMIM:619304, 1/1)
- EXOSC2: retinitis pigmentosa-hearing loss-premature aging-short stature-facial dysmorphism syndrome (OMIM:617763, 1/3)
- EZH2: Weaver syndrome (OMIM:277590, 1/1)
- FAM177A1: neurodevelopmental disorder with white matter abnormalities and gait disturbance (OMIM:621152, 1/6)
- FANCB: Fanconi anemia complementation group B (OMIM:300514, 1/6)
- FANCL: Fanconi anemia complementation group L (OMIM:614083, 1/1)
- FAR1: fatty acyl-CoA reductase 1 deficiency (OMIM:616154, 1/3)
- FBXL4: mitochondrial DNA depletion syndrome 13 (OMIM:615471, 1/6)
- FBXO28: developmental and epileptic encephalopathy 100 (OMIM:619777, 2/9)
- FCSK: congenital disorder of glycosylation with defective fucosylation 2 (OMIM:618324, 1/2)
- FDXR (ferredoxin reductase): multiple mitochondrial dysfunctions syndrome 9B (OMIM:620887, 2/7)
- FOCAD: liver disease, severe congenital (OMIM:619991, 1/14)
- FOXG1: FOXG1 disorder (OMIM:613454, 1/4)
- FOXP1: intellectual disability-severe speech delay-mild dysmorphism syndrome (OMIM:613670, 1/1)
- FRMD5: neurodevelopmental disorder with eye movement abnormalities and ataxia (OMIM:620094, 1/8)
- FRMPD4: intellectual developmental disorder, X-linked 104 (OMIM:300983, 1/10)
- FZR1: developmental and epileptic encephalopathy 109 (OMIM:620145, 1/3)
- GABRG2: developmental and epileptic encephalopathy, 74 (OMIM:618396, 1/8)
- GEMIN4: neurodevelopmental disorder with microcephaly, cataracts, and renal abnormalities (OMIM:617913, 1/3)
- GET4: congenital disorder of glycosylation, type IIy (OMIM:620200, 1/1)
- GLS: infantile cataract, skin abnormalities, glutamate excess, and impaired intellectual development (OMIM:618339, 1/1)
- GLYCTK: D-glyceric aciduria (OMIM:220120, 1/3)
- GNAO1: developmental and epileptic encephalopathy, 17 (OMIM:615473, 2/4); neurodevelopmental disorder with involuntary movements (OMIM:617493, 1/4)
- GNB2: neurodevelopmental disorder with hypotonia and dysmorphic facies (OMIM:619503, 1/12)
- GOLGA2: developmental delay with hypotonia, myopathy, and brain abnormalities (OMIM:620240, 2/2)
- GRIK2: neurodevelopmental disorder with impaired language and ataxia and with or without seizures (OMIM:619580, 2/11)
- GTF2H5: trichothiodystrophy 3, photosensitive (OMIM:616395, 1/1)
- GTPBP2: Jaberi-Elahi syndrome (OMIM:617988, 2/2)
- H4C5: Tessadori-Van Haaften neurodevelopmental syndrome 3 (OMIM:619950, 1/17)
- HCFC1: methylmalonic acidemia with homocystinuria, type cblX (OMIM:309541, 1/1)
- HIKESHI: leukodystrophy, hypomyelinating, 13 (OMIM:616881, 6/6)
- HIVEP2: intellectual developmental disorder, autosomal dominant 43 (OMIM:616977, 1/6)
- HMBS: ENCEPHALOPATHY, PORPHYRIA-RELATED (OMIM:620704, 1/1)
- HNRNPC: intellectual developmental disorder, autosomal dominant 74 (OMIM:620688, 1/10)
- HS2ST1: neurofacioskeletal syndrome with or without renal agenesis (OMIM:619194, 1/4)
- IER3IP1: microcephaly, epilepsy, and diabetes syndrome 1 (OMIM:614231, 1/2)
- INPP4A (inositol polyphosphate-4-phosphatase type I A): neurodevelopmental disorder with growth impairment, quadriparesis, and poor or absent speech (OMIM:621354, 3/4)
- INTS11: neurodevelopmental disorder with motor and language delay, ocular defects, and brain abnormalities (OMIM:620428, 1/1)
- ITGAV: immune dysregulation, neurodevelopmental defects, and colitis (OMIM:621375, 1/2)
- ITPA: developmental and epileptic encephalopathy, 35 (OMIM:616647)
- JKAMP: neurodevelopmental disorder with seizures and impaired intellectual and language development (OMIM:621533, 5/13)
- KCNC2: developmental and epileptic encephalopathy 103 (OMIM:619913, 1/1)
- KCNH5: developmental and epileptic encephalopathy 112 (OMIM:620537, 1/15)
- KCNN2: neurodevelopmental disorder with or without variable movement or behavioral abnormalities (OMIM:619725, 1/10)
- KCNT1: developmental and epileptic encephalopathy, 14 (OMIM:614959, 3/8)
- KDM1A: palatal anomalies-widely spaced teeth-facial dysmorphism-developmental delay syndrome (OMIM:616728, 2/3)
- KDM2B: neurodevelopmental disorder with congenital cardiac defects and variable renal and ocular abnormalities (OMIM:621474, 1/5)
- KDM6B: neurodevelopmental disorder with coarse facies and mild distal skeletal abnormalities (OMIM:618505, 1/1)
- KIDINS220: spastic paraplegia, intellectual disability, nystagmus, and obesity (OMIM:617296, 1/3)
- KIF5A: myoclonus, intractable, neonatal (OMIM:617235, 2/3)
- LGI1: developmental and epileptic encephalopathy 121 (OMIM:621475, 1/6)
- LIPT1: lipoyl transferase 1 deficiency (OMIM:616299, 1/1)
- LIPT2: encephalopathy, neonatal severe, with lactic acidosis and brain abnormalities (OMIM:617668, 1/3)
- LMX1B: 9q33.3q34.11 microdeletion syndrome (ORPHA:495818, occasional)
- MADD: deeah syndrome (OMIM:619004, 1/14); neurodevelopmental disorder with dysmorphic facies, impaired speech, and hypotonia (OMIM:619005, 2/6)
- MDGA2: developmental and epileptic encephalopathy 122 (OMIM:621608, 7/7)
- MDH2 (malate dehydrogenase 2): developmental and epileptic encephalopathy, 51 (OMIM:617339, 2/3)
- MED16: Guillouet-Gordon syndrome (OMIM:621220, 1/20)
- MED17: infantile cerebral and cerebellar atrophy with postnatal progressive microcephaly (OMIM:613668, 5/5)
- MLYCD (malonyl-CoA decarboxylase): malonic aciduria (OMIM:248360, 2/9)
- MMADHC: Homocystinuria-megaloblastic anemia cblD type (OMIM:620952, 1/1)
- MMUT: methylmalonic aciduria due to methylmalonyl-CoA mutase deficiency (OMIM:251000)
- MORC2: developmental delay, impaired growth, dysmorphic facies, and axonal neuropathy (OMIM:619090, 3/21)
- MPV17: mitochondrial DNA depletion syndrome 6 (hepatocerebral type) (OMIM:256810, 1/4)
- MSL2: Karayol-Borroto-Haghshenas neurodevelopmental syndrome (OMIM:620985, 1/1)
- MTHFS (methenyltetrahydrofolate synthetase): neurodevelopmental disorder with microcephaly, epilepsy, and hypomyelination (OMIM:618367, 2/2)
- NACC1: neurodevelopmental disorder with epilepsy, cataracts, feeding difficulties, and delayed brain myelination (OMIM:617393, 4/7)
- NADK2: progressive encephalopathy with leukodystrophy due to DECR deficiency (OMIM:616034, 1/1)
- NAE1: neurodevelopmental disorder with dysmorphic facies and ischiopubic hypoplasia (OMIM:620210, 4/4)
- NARS1: neurodevelopmental disorder with microcephaly, impaired language, and gait abnormalities (OMIM:619091, 2/10)
- NCDN (neurochondrin): neurodevelopmental disorder with infantile epileptic spasms (OMIM:619373, 1/2)
- NEDD4L: periventricular nodular heterotopia 7 (OMIM:617201, 1/7)
- NEUROD2: developmental and epileptic encephalopathy, 72 (OMIM:618374, 1/2)
- NGLY1: congenital disorder of deglycosylation 1 (OMIM:615273, 1/1)
- NIPBL: Cornelia de Lange syndrome 1 (OMIM:122470, 1/1)
- NMNAT1: spondyloepiphyseal dysplasia, sensorineural hearing loss, impaired intellectual development, and leber congenital amaurosis (OMIM:619260, 3/3)
- NRCAM: neurodevelopmental disorder with neuromuscular and skeletal abnormalities (OMIM:619833, 2/9)
- NRROS: seizures, early-onset, with neurodegeneration and brain calcifications (OMIM:618875, 5/6)
- NUP133: Galloway-Mowat syndrome 8 (OMIM:618349, 1/3)
- NUP188: sandestig-stefanova syndrome (OMIM:618804, 1/2)
- PEX7: rhizomelic chondrodysplasia punctata type 1 (OMIM:215100)
- PGAP1: intellectual disability, autosomal recessive 42 (OMIM:615802, 1/1)
- PHACTR1: developmental and epileptic encephalopathy, 70 (OMIM:618298, 1/2)
- PIBF1: Joubert syndrome 33 (OMIM:617767, 2/6)
- PIGS: glycosylphosphatidylinositol biosynthesis defect 18 (OMIM:618143, 1/6)
- PIGU: glycosylphosphatidylinositol biosynthesis defect 21 (OMIM:618590, 3/5)
- PKDCC (protein kinase domain containing, cytoplasmic): rhizomelic limb shortening with dysmorphic features (OMIM:618821, 1/2)
- PLAA: neurodevelopmental disorder with progressive microcephaly, spasticity, and brain anomalies (OMIM:617527, 6/11)
- PLPBP: Pyridoxine-dependent-developmental and epileptic encephalopathy (ORPHA:3006, occasional)
- POGZ: White-Sutton syndrome (ORPHA:468678, very rare); intellectual disability-microcephaly-strabismus-behavioral abnormalities syndrome (OMIM:616364, 6/15)
- POLR2A: neurodevelopmental disorder with hypotonia and variable intellectual and behavioral abnormalities (OMIM:618603, 5/16)
- POLR3B: Charcot-Marie-Tooth disease, demyelinating, IIA 1I (OMIM:619742, 1/6)
- POU3F3: snijders blok-fisher syndrome (OMIM:618604, 2/11)
- PPIL1: pontocerebellar hypoplasia, type 14 (OMIM:619301, 2/8)
- PPP2CA: Houge-Janssens syndrome 3 (OMIM:618354, 2/16)
- PPP2R1A: Houge-Janssens syndrome 2 (OMIM:616362, 2/5)
- PPP2R5C: Houge-Janssens syndrome 4 (OMIM:621185, 2/2)
- PPP3CA: developmental and epileptic encephalopathy 91 (OMIM:617711, 1/6)
- PRMT7: short stature-brachydactyly-obesity-global developmental delay syndrome (OMIM:617157, 1/1)
- PRUNE1: neurodevelopmental disorder with microcephaly, hypotonia, and variable brain anomalies (OMIM:617481, 5/13)
- PTBP1: STAD syndrome (OMIM:621495, 1/1)
- PURA: PURA-related severe neonatal hypotonia-seizures-encephalopathy syndrome due to a point mutation (OMIM:616158, 4/11)
- RAB11B: neurodevelopmental disorder with ataxic gait, absent speech, and decreased cortical white matter (OMIM:617807, 1/5)
- RAB3GAP1: Warburg micro syndrome 1 (OMIM:600118, 3/7)
- RAP1GDS1: Alfadhel syndrome (OMIM:620655, 1/1)
- RBM8A: thrombocytopenia-absent radius syndrome (OMIM:274000, occasional)
- RBSN: congenital myelofibrosis with anemia, neutropenia, developmental delay, and ocular abnormalities (OMIM:620939, 1/2)
- RERE: neurodevelopmental disorder with or without anomalies of the brain, eye, or heart (OMIM:616975, 2/8)
- RFX7: intellectual developmental disorder, autosomal dominant 71, with behavioral abnormalities (OMIM:620330, 1/11)
- RHOBTB2: developmental and epileptic encephalopathy, 64 (OMIM:618004, 1/10)
- RNF13: developmental and epileptic encephalopathy, 73 (OMIM:618379, 1/2)
- RNU4-2: neurodevelopmental disorder with hypotonia, brain anomalies, distinctive facies, and absent language (OMIM:620851, 4/57)
- RNU7-1: Aicardi-Goutieres syndrome 9 (OMIM:619487, 2/16)
- SCO2: cardioencephalomyopathy, fatal infantile, due to cytochrome c oxidase deficiency 1 (OMIM:604377, 1/1)
- SETD1A (SET domain containing 1A, histone lysine methyltransferase): epilepsy, early-onset, with or without developmental delay (OMIM:618832, 1/4)
- SHANK3: Phelan-McDermid syndrome (OMIM:606232, occasional)
- SIN3A: chromosome 15q24 deletion syndrome (OMIM:613406, 1/11)
- SLC12A5: developmental and epileptic encephalopathy, 34 (OMIM:616645)
- SLC16A2: Allan-Herndon-Dudley syndrome (OMIM:300523)
- SLC19A1: immunodeficiency 114 (OMIM:620603, 2/2)
- SLC1A2 (solute carrier family 1 member 2): developmental and epileptic encephalopathy, 41 (OMIM:617105, 2/3)
- SLC1A4: spastic tetraplegia-thin corpus callosum-progressive postnatal microcephaly syndrome (OMIM:616657, 1/2)
- SLC2A1: Stomatin-Deficient Cryohydrocytosis with Mental Retardation, Seizures, Cataracts, and Massive Hepatosplenomegaly (OMIM:608885, 1/1)
- SLC35A2: SLC35A2-congenital disorder of glycosylation (OMIM:300896, 1/4)
- SLC35B2: leukodystrophy, hypomyelinating, 26, with chondrodysplasia (OMIM:620269, 1/2)
- SLC6A1: epilepsy with myoclonic atonic seizures (OMIM:616421, 1/10)
- SMG9: heart and brain malformation syndrome (OMIM:616920)
- SMPD1: Niemann-Pick disease type A (OMIM:257200, 3/3)
- SNAPIN: neurodevelopmental disorder with structural brain abnormalities and craniofacial abnormalities (OMIM:621393, 1/1)
- SPOUT1: neurodevelopmental disorder with poor growth, seizures, and brain abnormalities (OMIM:621154, 1/1)
- STXBP1: 9q33.3q34.11 microdeletion syndrome (ORPHA:495818, occasional); developmental and epileptic encephalopathy, 4 (OMIM:612164, 2/5)
- TAF13 (TATA-box binding protein associated factor 13): intellectual developmental disorder, autosomal recessive 60 (OMIM:617432, 1/2)
- TAF2: microcephaly-thin corpus callosum-intellectual disability syndrome (OMIM:615599, 3/4)
- TBC1D24: Progressive myoclonic epilepsy with dystonia (ORPHA:352596, frequent)
- TGFB1: inflammatory bowel disease, immunodeficiency, and encephalopathy (OMIM:618213)
- TIMM22: combined oxidative phosphorylation deficiency 43 (OMIM:618851, 1/1)
- TKFC: triokinase and FMN cyclase deficiency syndrome (OMIM:618805)
- TMEM106B: leukodystrophy, hypomyelinating, 16 (OMIM:617964, 4/4)
- TMEM147: neurodevelopmental disorder with facial dysmorphism, absent language, and pseudo-pelger-huet anomaly (OMIM:620075)
- TMEM163: leukodystrophy, hypomyelinating, 25 (OMIM:620243, 6/6)
- TMEM240: spinocerebellar ataxia type 21 (OMIM:607454, 1/5)
- TMEM63A: leukodystrophy, hypomyelinating, 19, transient infantile (OMIM:618688, 4/4)
- TMEM63B: developmental and epileptic encephalopathy 118 (OMIM:621250, 1/1)
- TNPO2: intellectual developmental disorder with hypotonia, impaired speech, and dysmorphic facies (OMIM:619556)
- TNR: neurodevelopmental disorder, nonprogressive, with spasticity and transient opisthotonus (OMIM:619653, 4/11)
- TPR: intellectual developmental disorder, autosomal recessive 79 (OMIM:620393, 1/1)
- TRA2B: Ramond-Elliott neurodevelopmental syndrome (OMIM:621421, 2/11)
- TRAPPC2L: encephalopathy, progressive, early-onset, with episodic rhabdomyolysis (OMIM:618331, 2/2)
- TRIM8: focal segmental glomerulosclerosis and neurodevelopmental syndrome (OMIM:619428, 2/5)
- TRMT5: combined oxidative phosphorylation defect type 26 (OMIM:616539, 1/2)
- TRNT1: congenital sideroblastic anemia-B-cell immunodeficiency-periodic fever-developmental delay syndrome (OMIM:616084, 1/12)
- TRRAP: developmental delay with or without dysmorphic facies and autism (OMIM:618454, 1/24)
- TXN2: combined oxidative phosphorylation deficiency 29 (OMIM:616811)
- UBA5: developmental and epileptic encephalopathy, 44 (OMIM:617132, 3/7)
- UFC1: neurodevelopmental disorder with spasticity and poor growth (OMIM:618076, 1/6)
- UGDH: developmental and epileptic encephalopathy, 84 (OMIM:618792)
- UGGT1: Congenital disorder of glycosylation, type IICC (OMIM:621381, 2/5)
- UNC13A: neurodevelopmental disorder with speech delay, movement abnormalities, and seizures (OMIM:621456, 1/10)
- UPB1: beta-ureidopropionase deficiency (OMIM:613161, 1/4)
- VPS11: VPS11-related autosomal recessive hypomyelinating leukodystrophy (ORPHA:466934, frequent)
- VPS33A: mucopolysaccharidosis-plus syndrome (OMIM:617303, 3/5)
- WARS1: neurodevelopmental disorder with microcephaly and speech delay, with or without brain abnormalities (OMIM:620317, 1/1)
- WARS2: neurodevelopmental disorder, mitochondrial, with abnormal movements and lactic acidosis, with or without seizures (OMIM:617710, 1/1)
- WDR83OS: neurodevelopmental disorder with variable familial hypercholanemia (OMIM:621016, 1/10)
- WWOX: developmental and epileptic encephalopathy, 28 (OMIM:616211, 2/26)
- YME1L1: optic atrophy 11 (OMIM:617302, 1/4)
- YRDC: Galloway-Mowat syndrome 10 (OMIM:619609, 2/2)
- YY1: Gabriele de Vries syndrome (OMIM:617557, 1/10)
- ZC4H2: Wieacker-Wolff syndrome, female-restricted (OMIM:301041)
- ZFX: intellectual developmental disorder, X-linked, syndromic 37 (OMIM:301118, 1/13)
- ZMIZ1: neurodevelopmental disorder with dysmorphic facies and distal skeletal anomalies (OMIM:618659)
- ZNF148: global developmental delay, absent or hypoplastic corpus callosum, and dysmorphic facies (OMIM:617260, 1/4)
- ZNF335: microcephalic primordial dwarfism due to ZNF335 deficiency (OMIM:615095)
- ZNF526: Dentici-Novelli neurodevelopmental syndrome (OMIM:619877, 3/5)
